Transcription factor: IRX1 (iroquois homeobox 1)
Species: Homo sapiens
Database: ChEA3 tissue library, osteoblast
Content: genes co-expressed with the factor in samples of this tissue

Co-expressed genes (299):
IRX2-DT, MEIS1, FOXF2, TBX5, TBX4, GPR153, OLFM4, F10, TBX3, FOXF1, CPXM2, CTD-2545G14.7, SNX19P2, TCIM, HLA-H, EIF4BP2, RP11-78F17.3, PCDH8, AC018738.2, PGM5P4, SOCS1, SALL1, LYPD3, CHRM2, TWIST2,
RPL3P2, HOXD12, PSG9, S1PR3, MASP1, CFAP126, COL7A1, CDC20P1, ALDH1A1, RP3-509I19.1, MAB21L1, ADCY3, ACKR4, TERT, SIM1, ACVRL1, DAB1, GLRXP3, ISL1, GJD3, ISL2, SOD3, RAB3D, TNFSF13B, IRAK3,
SLC10A6, GPX1P2, GRIN2D, EIF4A2P3, UNC93B2, PGM5, TGM2, SERINC2, PLEKHA6, PRR5, PSG10P, SFRP1, RGL3, RIPOR3, LINC02572, ZNF519P3, PRKG2, OAF, WNT2, ECE1, RASL12, SERPINH1P1, ADAM33, FBLN2, AC114755.3,
CTA-351J1.1, SHC3, TCIRG1, BRINP2, CYP19A1, FAM167B, CLIC6, TRANK1, RP11-461G12.2, OSR2, S1PR2, EPHB6, SNCAIP, CCDC71L, FAM20C, RP11-169K16.8, NYNRIN, DKK1, C1R, SYPL2, ADH1B, OSBPL5, HOXC13, CHKB-CPT1B, EEF1A1P10,
STK24P1, ATP5F1EP2, TBX2, TNFAIP2, RPL3P3, SHOX, CDC42EP4, SECTM1, CRABP1, ATP6V0CP3, PRIMA1, AEBP1, CNNM1, RARRES1, HCG4P11, CEBPB, RP1-4G17.5, ANO4, IRX2, PTK2B, CIDEB, BHLHE22, XXBAC-BPG246D15.9, CLDN23, CAPN3,
GRK5, APCDD1, CD248, GLDN, HPSE2, STRA6, CYP7B1, C1RL, NFATC4, CTD-2410N18.5, HCG4P7, ZNF536, CIMAP1B, LLFOS-48D6.2, RASL11A, IRF2BPL, ALDH3B1, TTC7A, POM121L9P, RPL3P7, MAGEC2, HOXC11, TMEM140, APOD, GLUL,
CNN2P1, RPS15P5, OSR1, RSPO4, CLU, SCN1B, SIRPAP1, TDRD10, HNRNPA1P69, LMTK3, C1S, ADGRA2, LGALS9, TBKBP1, C3, TTTY25P, CHRDL1, HOXD13, ATXN7L2, CPSF1, PDZK1IP1, CLDN7, SOD2, CAMK2N1, OTULINL,
TNFSF12, C22orf15, CXCL12, SAA2-SAA4, ADM, POR, SHOX2, ZFP36, RPL36A-HNRNPH2, SHROOM3, RP11-805F19.4, KCNIP2, TYMP, DDIT4L, EHD3, IRS2, MAP3K12, OR7E4P, SLC16A5, PRSS59P, MTMR9LP, GSTM5, FBLN1, TRHDE, RP11-111F16.2,
SBNO2, TNIP2, EEF1A1P1, ADH1A, ADGRD1, RP11-134F2.7, HSD11B1, IL15RA, RPL39P5, RASL11B, REXO1L2P, SLC26A6, CRTC1, EDNRB, TWIST1, ENGASE, BATF2, SLC39A8, AC069368.3, CD79B, RP13-88F20.1, DNAJA1P2, SSTR1, TRPV4, CBX7,
EEPD1, RP11-589F5.4, PISD, JAK3, RBMS1P1, GPRC5B, POM121L7P, CSF1, PITX1, YPEL4, C10orf105, C1QTNF1, STOM, AP5B1, HSP90AA6P, SAA2, IL17RA, ROM1, CEBPD, RP11-44N12.4, GATA2, SUCLA2P1, LDB1, STAT5B, DPT,
CP, CYBC1, MLLT6, SLC26A11, GRTP1, PCDH8P1, TAPBP, PSG11, RP11-170M17.2, RP11-831H9.11, PHF5AP1, LY75-CD302, DMRT2, FYB1, ZDHHC23, TPRA1, NDN, CD7, RP11-46D6.4, MGAT1, CD1D, CLUHP1, CTD-2230M5.3, DEFB129, KRTAP13-6P,
MED15P4, NDUFA5P8, RP11-715L17.1, RPL7AP12, TIMM17BP1, TRIM51DP, MTATP6P13, RGCC, PSG4, CH17-385C13.2, SIX5, ARID3A, TLE1, GOT2P3, MYLKP1, PIK3R1, RPL19P20, COL16A1, EEF1A1P36, BMP4, AGTRAP, RBPMS, TMX2-CTNND1, EEF1A1P4
